Organism: Homo sapiens
Source: Harmonizome dataset HMDB Metabolites of Enzymes
Set type: metabolite
Association: protein-metabolite associations by manual literature curation
Measurement: association by literature curation

Genes (34):
APOA1, APOA4, APOA5, APOB, APOC3, APOE, CD36, CEL, CES1, CETP, CPT1A, CPT1B, CPT2, DGAT1, DGAT2, LIPA, LIPC, LIPE, LIPF, LIPG, LPL, MGLL, MOGAT1, MOGAT2, MOGAT3,
MTTP, P4HB, PLB1, PNLIP, PNLIPRP1, PNLIPRP2, PNPLA3, PNPLA4, SLC27A1

Set: TG(18:1(11Z)/20:3n6/22:5(4Z,7Z,10Z,13Z,16Z))
Link: http://www.hmdb.ca/metabolites/HMDB49463
